Disease: beta-mannosidosis
Species: Xenopus tropicalis
Database: Alliance of Genome Resources disease annotations
Description: A lysosomal storage disease that has material basis in deficiency of the beta-A-manosidase enzyme resulting in the disruption of N-linked glycoprotein oligosaccharide catabolism.
Identifier: DOID:3633
Synonyms: BETA-D-MANNOSIDOSIS; beta-mannosidase deficiencies; beta Mannosidase Deficiency; beta-Mannosidoses; Lysosomal beta A Mannosidosis; Lysosomal beta-Mannosidase Deficiencies
Parent terms: is a lysosomal storage disease; is a Mannosidase Deficiency Diseases
Evidence codes: IEA electronic annotation

Associated genes (1):
- manba (mannosidase, beta A, lysosomal): implicated via orthology, IEA based on MANBA (Hsa), Manba (Mmu)
